# CARHSP1

Organism: Homo sapiens
Source: miEAA, miRTarBase mature

microRNAs (51):
- hsa-miR-4312
- hsa-miR-3909
- hsa-miR-203b-3p
- hsa-miR-371a-5p
- hsa-miR-4781-3p
- hsa-miR-6744-3p
- hsa-miR-516b-3p
- hsa-miR-8054
- hsa-miR-520h
- hsa-miR-150-5p
- hsa-miR-6887-3p
- hsa-miR-10a-5p
- hsa-miR-520g-3p
- hsa-miR-3187-3p
- hsa-miR-125b-5p
- hsa-miR-4255
- hsa-miR-3973
- hsa-miR-3176
- hsa-miR-6814-5p
- hsa-miR-7111-3p
- hsa-miR-616-5p
- hsa-miR-4680-5p
- hsa-miR-3183
- hsa-miR-372-5p
- hsa-miR-7162-5p
- hsa-miR-548av-5p
- hsa-miR-6747-3p
- hsa-miR-6878-3p
- hsa-miR-373-5p
- hsa-miR-212-5p
- hsa-miR-548s
- hsa-miR-2115-5p
- hsa-miR-6881-3p
- hsa-miR-516a-3p
- hsa-let-7a-5p
- hsa-miR-4755-3p
- hsa-miR-4435
- hsa-miR-548k
- hsa-miR-155-5p
- hsa-miR-1278
- hsa-miR-371b-5p
- hsa-miR-6780a-3p
- hsa-miR-6513-3p
- hsa-miR-6769b-3p
- hsa-miR-4723-3p
- hsa-miR-4757-5p
- hsa-miR-3922-3p
- hsa-miR-4701-5p
- hsa-let-7b-5p
- hsa-miR-588
- hsa-miR-7158-3p
